Cancer, Embryonal and Mixed
Homo sapiens, DisGeNET, all sources

UMLS: C0751365
Class: Neoplastic Process

Score 0.3 or more (15):
- BUB1B (BUB1 mitotic checkpoint serine/threonine kinase B)
- CD9 (CD9 molecule)
- DMRT1 (doublesex and mab-3 related transcription factor 1)
- PHC1 (polyhomeotic homolog 1)
- ERCC1 (ERCC excision repair 1, endonuclease non-catalytic subunit)
- ERCC4 (ERCC excision repair 4, endonuclease catalytic subunit)
- KITLG (KIT ligand)
- POU5F1 (POU class 5 homeobox 1)
- SCNN1A (sodium channel epithelial 1 subunit alpha)
- SLC2A3 (solute carrier family 2 member 3)
- TRIP13 (thyroid hormone receptor interactor 13)
- GDF3 (growth differentiation factor 3)
- ATF7IP (activating transcription factor 7 interacting protein)
- NANOG (Nanog homeobox)
- DPPA3 (developmental pluripotency associated 3)
